Gene set: ribonucleoprotein complex disassembly (GO:0032988)
Species: Caenorhabditis elegans
Database: WormEnrichr library Coexpression Predicted GO Biological Process 2018
Set type: genes predicted for the term from their co-expression with genes already linked to it

Genes (123):
abi-1, act-2, air-1, aka-1, ani-1, ari-1.4, bath-42, C04B4.2, cdc-25.1, cpb-3, cpna-3, crml-1, cup-5, cyb-2.1, cyb-2.2, czw-1, daf-18, drsh-1, dvc-1, edc-3, efl-1, eif-2A, ergo-1, eri-1, F40F8.11,
F52B5.2, fem-3, fsn-1, gla-3, gld-3, glp-1, gna-2, gon-14, gon-4, gpd-1, gpd-4, hira-1, hop-1, hsr-9, icp-1, ifet-1, ima-1, ima-2, imb-2, inx-14, inx-22, isw-1, K12D12.5, lag-1, lex-1,
mans-4, marc-3, mcm-10, mcm-7, meg-1, meg-2, meg-3, meg-4, mel-26, mes-1, mes-4, mex-1, mex-5, mex-6, mig-5, mom-2, mre-11, nasp-2, npp-10, npp-22, npp-8, ntl-2.2, oma-2, orc-1, pak-2,
pash-1, patr-1, pgap-1, pgm-3, plk-1, pold-1, pos-1, ptr-2, puf-5, puf-6, pup-2, pzf-1, rbbp-5, rcor-1, rde-3, rnr-1, rpt-1, samp-1, sin-3, snpc-1.2, spd-2, spn-4, sqv-5, srgp-1, sun-1,
sup-17, sur-2, szy-4, T12C9.7, tbc-2, tbp-1, tdpt-1, tim-1, tsp-12, uba-1, ufd-3, ulp-2, usip-1, usp-46, usp28, vps-39, wee-1.3, zif-1, zipt-11, zipt-7.1, ztf-8, zwl-1, zyg-11
